Organism: Bos taurus
Source: Gene Ontology annotations
Aspect: biological process
Evidence codes: IEA electronic annotation

Genes annotated directly: involved in, IEA (5):
- SMS (spermine synthase)
- ODC1 (ornithine decarboxylase 1)
- SAT1 (spermidine/spermine N1-acetyltransferase 1)
- SAT2 (spermidine/spermine N1-acetyltransferase family member 2)
- SRM (spermidine synthase)

Further genes annotated to more specific terms (7):
AMD1, AZIN1, AZIN2, DHPS, F1MXF0, PAOX, SMOX

GO term: polyamine metabolic process
The chemical reactions and pathways involving polyamines, any organic compound containing two or more amino groups.
Identifier: GO:0006595
Synonyms: polyamine metabolism
Parent terms: is a biogenic amine metabolic process
Child terms with annotated genes: polyamine biosynthetic process (9); polyamine catabolic process (3); spermine metabolic process (5); spermidine metabolic process (4); putrescine metabolic process (5)
